Relations of Homo sapiens ITPKB in curated interaction databases, through Pathway Commons

ITPKB interacts with ADNP2 (IntAct/BioGRID) [PMID 26496610]; AKT1 (BioGRID) [PMID 34941261]; CALM1 (HPRD) [PMID 9374536]; CALM2 (HPRD) [PMID 9374536]; CALM3 (HPRD) [PMID 9374536]; CEP70 (IntAct/BioGRID) [PMID 32296183]; CTDSP1 (IntAct/BioGRID) [PMID 32296183]; DDX39A (BioGRID) [PMID 32393512]; ELAVL1 (BioGRID) [PMID 19322201]; ESF1 (IntAct/BioGRID) [PMID 26496610]; ESR2 (BioGRID) [PMID 29509190]; GOLGA2 (IntAct/BioGRID) [PMID 21516116, 25416956]; HNRNPL (BioGRID) [PMID 28611215]; IFT88 (IntAct/BioGRID) [PMID 32296183]; KRT34 (IntAct/BioGRID) [PMID 32296183]; NR3C1 (BioGRID) [PMID 31182584]; PDE4A (IntAct/BioGRID) [PMID 26496610]; PDE4D (IntAct/BioGRID) [PMID 26496610]; PIBF1 (IntAct/BioGRID) [PMID 26496610]; PPP3CA (IntAct/BioGRID) [PMID 32296183]; PRKACA (HPRD) [PMID 9374536]; PRKCA (HPRD) [PMID 9374536]; PSME3 (IntAct/BioGRID/HPRD) [PMID 16189514]; SCAI (IntAct/BioGRID) [PMID 32296183]; TRIM54 (IntAct/BioGRID) [PMID 32296183].
ITPKB interacts with TRIM67 (BioGRID) [PMID 36215168]; UBQLN2 (IntAct/BioGRID) [PMID 32296183]; VIRMA (BioGRID) [PMID 29507755]; YWHAB (IntAct/BioGRID) [PMID 28514442, 33961781]; YWHAG (IntAct/BioGRID) [PMID 36931259].